Gene set: mitotic cytokinetic process
Species: Homo sapiens
Database: Harmonizome dataset GO Biological Process Annotations 2023
Description: Any cytokinetic process that is involved in mitotic cell cycle. (Gene Ontology, GO_1902410)
Link: http://amigo.geneontology.org/amigo/term/GO_1902410
Set type: biological process
Association: gene-biological process associations from curated gene annotations
Measurement: association by literature curation

Genes (19):
- VPS4B (vacuolar protein sorting 4 homolog B)
- CHMP6 (charged multivesicular body protein 6)
- CHMP2A (charged multivesicular body protein 2A)
- CHMP1A (charged multivesicular body protein 1A)
- KIF20A (kinesin family member 20A)
- PDCD6IP (programmed cell death 6 interacting protein)
- CHMP2B (charged multivesicular body protein 2B)
- CHMP4A (charged multivesicular body protein 4A)
- RHOA (ras homolog family member A)
- CHMP3 (charged multivesicular body protein 3)
- VPS4A (vacuolar protein sorting 4 homolog A)
- KLHDC8B (kelch domain containing 8B)
- CHMP1B (charged multivesicular body protein 1B)
- CHMP7 (charged multivesicular body protein 7)
- CNTROB (centrobin, centriole duplication and spindle assembly protein)
- CEP55 (centrosomal protein 55)
- MITD1 (microtubule interacting and trafficking domain containing 1)
- CHMP5 (charged multivesicular body protein 5)
- CHMP4C (charged multivesicular body protein 4C)
